Disease: melanoma
Species: Saccharomyces cerevisiae S288C
Database: Alliance of Genome Resources disease annotations
Description: A cell type cancer that has material basis in abnormally proliferating cells derives from melanocytes which are found in skin, the bowel and the eye.
Identifier: DOID:1909
Synonyms: Malignant Melanoma; malignant melanomas; Malignant Melanoma, Somatic; melanomas; naevocarcinoma
Parent terms: is a cell type cancer; is a Nevi and Melanomas
Child terms with annotated genes: uveal melanoma (4); familial melanoma (4); skin melanoma (6)
Evidence codes: IEA electronic annotation; IMP mutant phenotype; ISS sequence or structural similarity

Associated genes (28):
- BET5 (TRAPP subunit BET5): implicated, ISS based on TRAPPC1 (Hsa) PMID:10582700
- RHO1 (Rho family GTPase RHO1): implicated via orthology, IEA based on Rhob (Rno)
- CTA1 (catalase A): implicated via orthology, IEA based on CAT (Hsa)
- SOD2 (superoxide dismutase SOD2): marker via orthology, IEA based on SOD2 (Hsa)
- ARG1 (argininosuccinate synthase): implicated via orthology, IEA based on ASS1 (Hsa)
- FUS3 (mitogen-activated serine/threonine-protein kinase FUS3): implicated via orthology, IEA based on MAPK1 (Hsa)
- CDC20 (ubiquitin-protein transferase activating protein CDC20): implicated, ISS based on CDC20 (Hsa) PMID:25788131
- BDF1 (chromatin-binding protein BDF1): marker via orthology, IEA based on BRD2 (Hsa), BRD4 (Hsa)
- RTG3 (Rtg3p): marker via orthology, IEA based on MITF (Hsa)
- RAD2 (ssDNA endodeoxyribonuclease RAD2): implicated via orthology, IEA based on ERCC5 (Hsa)
- EST2 (telomerase reverse transcriptase): marker via orthology, IEA based on TERT (Hsa)
- NAF1 (RNA-binding snoRNP assembly protein): implicated via orthology, IEA based on NAF1 (Hsa)
- CTS2 (putative chitinase): marker via orthology, IEA based on CHI3L1 (Hsa)
- JHD1: implicated via orthology, IEA based on KDM7A (Hsa)
- RNY1 (ribonuclease T2): implicated via orthology, IEA based on RNASET2 (Hsa)
- ACS1 (acetate--CoA ligase 1): implicated via orthology, IEA based on ACSS1 (Hsa), ACSS2 (Hsa)
- NUF2 (kinetochore-associated Ndc80 complex subunit NUF2): marker via orthology, IEA based on NUF2 (Hsa)
- YNG2 (histone acetyltransferase YNG2): implicated, IMP PMID:30804473; ISS based on ING3 (Hsa) PMID:30804473
- MYO4 (myosin 4): implicated, ISS based on MYO5A (Hsa) PMID:25860149
- ECM38 (gamma-glutamyltransferase): marker via orthology, IEA based on GGT1 (Hsa)
- KSS1 (mitogen-activated serine/threonine-protein kinase KSS1): implicated via orthology, IEA based on MAPK1 (Hsa)
- RAD3 (TFIIH/NER complex ATP-dependent 5'-3' DNA helicase subunit RAD3): implicated via orthology, IEA based on ERCC2 (Hsa)
- ARC35 (Arc35p): marker via orthology, IEA based on ARPC2 (Hsa)
- ERS1 (cystinosin-like protein ERS1): implicated, ISS based on SLC16A1 (Hsa) PMID:25860149
- CTT1 (catalase T): implicated via orthology, IEA based on CAT (Hsa)
- ACS2 (acetate--CoA ligase ACS2): implicated via orthology, IEA based on ACSS1 (Hsa), ACSS2 (Hsa)
- MGT1 (methylated-DNA--protein-cysteine methyltransferase): marker via orthology, IEA based on Mgmt (Rno)
- BDF2 (Bdf2p): marker via orthology, IEA based on BRD2 (Hsa), BRD4 (Hsa)

Further genes annotated to more specific terms (8):
- CAC2 (Cac2p)
- CAK1 (cyclin-dependent protein kinase-activating kinase CAK1)
- GPA1 (guanine nucleotide-binding protein subunit alpha)
- GPA2 (guanine nucleotide-binding protein subunit alpha)
- GTT2 (glutathione transferase GTT2)
- JHD2 (histone demethylase)
- RAD57 (putative DNA-dependent ATPase RAD57)
- TIF11 (translation initiation complex factor eIF1A)
